choledochal cyst
Mus musculus, Rat Genome Database disease ontology annotations

A bile duct disease characterized by cystic dilation of one or more extrahepatic or intrahepatic bile ducts.

Identifier: DOID:899
Synonyms: Bile Duct Cyst; bile duct cysts; biliary cyst; Choledochal Cysts; Choledochal Cyst, Type I; Choledochal Cyst, Type II
Parent terms: is a bile duct disease; is a Digestive System Abnormalities; is a Cysts
Child terms with annotated genes: Caroli disease (3)
Evidence codes: IMP mutant phenotype; ISO sequence orthology

Genes annotated directly (6):
- Aqp1 (aquaporin 1): ISO from CTD PMID:18988797
- Sct (secretin): ISO from CTD PMID:18988797
- Pkhd1 (polycystic kidney and hepatic disease 1): IMP PMID:15830394; ISO from CTD PMID:18988797
- Kmt2d (lysine (K)-specific methyltransferase 2D): ISO from ClinVar
- Cftr (CF transmembrane conductance regulator): ISO from CTD PMID:18988797
- Slc4a2 (solute carrier family 4 (anion exchanger), member 2): ISO from CTD PMID:18988797

Further genes annotated to more specific terms (2):
- Angpt2 (angiopoietin 2)
- Wdr19 (WD repeat domain 19)
